# proteinuric

Organism: Homo sapiens
Source: Harmonizome dataset GeneRIF Biological Term Annotations
Set type: biological term
Association: gene-biological term associations from literature-supported statements describing functions of genes
Measurement: association by literature curation

Genes (15):
C3 ACE NFKB1 TNFRSF12A CCL2 ADIPOQ VEGFA CLCN5 CD2AP TNFSF12 EPHX2 HPSE CFP NPHS1 AGT
